Relations of Homo sapiens ACADM in curated interaction databases, through Pathway Commons

ACADM interacts with AASS (BioGRID) [PMID 26344197]; ACAA2 (BioGRID) [PMID 31536960]; ACAD9 (BioGRID) [PMID 32877691]; AHSA1 (BioGRID) [PMID 26344197]; AKAP12 (BioGRID) [PMID 35271311]; ALDH9A1 (BioGRID) [PMID 31536960]; ANG (IntAct) [PMID 28777577]; ANLN (BioGRID) [PMID 31586073]; AP1M1 (BioGRID) [PMID 31536960]; ARF1 (BioGRID) [PMID 26344197]; ARF4 (BioGRID) [PMID 26344197]; ARF5 (BioGRID) [PMID 26344197]; ASS1 (BioGRID) [PMID 35271311]; ATP1A1 (BioGRID) [PMID 26344197]; ATP5F1C (BioGRID) [PMID 26344197]; ATP6V1A (BioGRID) [PMID 26344197]; ATP9A (BioGRID) [PMID 26344197]; ATPAF1 (BioGRID) [PMID 31536960]; AURKB (BioGRID) [PMID 31586073]; BCAT1 (BioGRID) [PMID 31536960]; BLVRB (BioGRID) [PMID 35271311]; BRD7 (BioGRID) [PMID 30940648]; C9orf78 (BioGRID) [PMID 35241646]; CALM1 (BioGRID) [PMID 15840729]; CALM2 (BioGRID) [PMID 15840729].
ACADM interacts with CALM3 (BioGRID) [PMID 15840729]; CAND1 (BioGRID) [PMID 26344197]; CANX (BioGRID) [PMID 26344197]; CCNF (BioGRID) [PMID 36114006]; CCT6B (BioGRID) [PMID 26344197]; CDC42 (BioGRID) [PMID 31478661]; CFTR (IntAct) [PMID 36012204]; CIT (BioGRID) [PMID 31586073]; CLPP (IntAct/BioGRID) [PMID 26058080, 31056398, 32628020]; COLEC10 (HPRD) [PMID 16236267]; COX8A (BioGRID) [PMID 34079125]; CS (BioGRID) [PMID 32877691]; CTSD (BioGRID) [PMID 26344197]; CUL3 (IntAct/BioGRID) [PMID 21145461]; DDOST (BioGRID) [PMID 26344197]; DDRGK1 (BioGRID) [PMID 32807901]; DDX39B (BioGRID) [PMID 26344197]; DIABLO (BioGRID) [PMID 31536960]; DISC1 (IntAct/BioGRID) [PMID 29961565]; DNAJA1 (BioGRID) [PMID 26344197]; DYNC1I1 (BioGRID) [PMID 34133714]; E2F4 (BioGRID) [PMID 35253629]; ECHS1 (BioGRID) [PMID 31536960]; ESD (BioGRID) [PMID 35271311]; ETFA (BioGRID) [PMID 26344197].
ACADM interacts with ETFB (BioGRID) [PMID 15159392]; FAF2 (BioGRID) [PMID 26389662]; FAXC (BioGRID) [PMID 26344197]; FH (BioGRID) [PMID 31536960]; FHIP2B (IntAct) [PMID 34882091]; FNDC3A (BioGRID) [PMID 32963011]; GABARAPL1 (IntAct) [PMID 20562859]; GALE (BioGRID) [PMID 26344197]; GATD3 (BioGRID) [PMID 32877691]; GFPT1 (BioGRID) [PMID 26344197]; GFPT2 (BioGRID) [PMID 26344197]; HDAC1 (IntAct/BioGRID) [PMID 23752268]; HEATR3 (BioGRID) [PMID 35271311]; HIBCH (BioGRID) [PMID 26344197]; HMOX2 (BioGRID) [PMID 31536960]; HSP90B1 (BioGRID) [PMID 26344197]; HSPA4 (BioGRID) [PMID 31536960]; HSPB1 (BioGRID) [PMID 30669930]; HSPD1 (IntAct/BioGRID) [PMID 29568061]; IDH3A (BioGRID) [PMID 26344197]; IMMP2L (IntAct/BioGRID) [PMID 31617661]; INKA2 (BioGRID) [PMID 31081062]; IVD (BioGRID) [PMID 35831314]; JUN (IntAct) [PMID 25609649]; KIF14 (BioGRID) [PMID 31586073].
ACADM interacts with KIF20A (BioGRID) [PMID 31586073]; KIF23 (BioGRID) [PMID 31586073]; LDHA (BioGRID) [PMID 26344197]; LDHB (BioGRID) [PMID 26344197]; LGALS1 (BioGRID) [PMID 35271311]; LIMS1 (BioGRID) [PMID 35831314]; LRPPRC (BioGRID) [PMID 32877691]; MCUR1 (BioGRID) [PMID 32877691]; MDH2 (BioGRID) [PMID 32877691]; MECOM (BioGRID) [PMID 30462309]; MEPCE (BioGRID) [PMID 29845934]; METTL17 (BioGRID) [PMID 32877691]; MGST3 (IntAct) [PMID 29568061]; MRM1 (BioGRID) [PMID 29568061]; MRPS26 (BioGRID) [PMID 32877691]; MTG2 (BioGRID) [PMID 32877691]; MTRES1 (BioGRID) [PMID 32877691]; MTRF1L (BioGRID) [PMID 32877691]; MTRFR (BioGRID) [PMID 32877691]; MYH9 (BioGRID) [PMID 35271311]; NCBP2 (IntAct) [PMID 32960270]; NFS1 (BioGRID) [PMID 26344197]; NR2C2 (BioGRID) [PMID 30463901]; NTRK1 (BioGRID) [PMID 25921289]; P2RY6 (IntAct/BioGRID) [PMID 30833792].
ACADM interacts with PANK1 (BioGRID) [PMID 34133714]; PDHA1 (BioGRID) [PMID 34079125]; PDK1 (IntAct/BioGRID) [PMID 29568061]; PGD (BioGRID) [PMID 31536960]; PHGDH (BioGRID) [PMID 35271311]; PIK3R1 (BioGRID) [PMID 35831314]; PMPCB (BioGRID) [PMID 32877691]; PNKD (IntAct/BioGRID) [PMID 30021884]; POLR3E (BioGRID) [PMID 35271311]; PPP1CA (IntAct) [PMID 25593058]; PPP2R1A (BioGRID) [PMID 26344197]; PPP2R1B (BioGRID) [PMID 26344197]; PRKCSH (BioGRID) [PMID 26344197]; PRKN (BioGRID) [PMID 35256949]; PSMC2 (BioGRID) [PMID 26344197]; PTK2 (BioGRID) [PMID 35831314]; RAB2A (BioGRID) [PMID 26344197]; RER1 (BioGRID) [PMID 35271311]; RPN1 (BioGRID) [PMID 26344197]; RYBP (IntAct/BioGRID) [PMID 34316702]; SAR1B (BioGRID) [PMID 35271311]; SCML2 (BioGRID) [PMID 35831314]; SEC63 (BioGRID) [PMID 26344197]; SLC25A3 (BioGRID) [PMID 26344197]; SSBP1 (BioGRID) [PMID 32877691].
ACADM interacts with STIP1 (BioGRID) [PMID 33239621]; STRAP (BioGRID) [PMID 22863883]; SUCLA2 (BioGRID) [PMID 26344197]; SUCLG2 (BioGRID) [PMID 26344197]; TECR (BioGRID) [PMID 26344197]; TEX101 (IntAct/BioGRID) [PMID 30097533]; TP53 (BioGRID) [PMID 32807901]; TRIM67 (BioGRID) [PMID 36215168]; TRMT61B (IntAct/BioGRID) [PMID 29568061]; TRUB2 (BioGRID) [PMID 32877691]; TSFM (BioGRID) [PMID 32877691]; UBQLN2 (BioGRID) [PMID 30442662]; UBR5 (BioGRID) [PMID 32867711]; UFL1 (BioGRID) [PMID 32807901]; UQCRC2 (BioGRID) [PMID 26344197]; USP20 (IntAct/BioGRID) [PMID 19615732]; USP50 (IntAct/BioGRID) [PMID 19615732]; VDAC1 (BioGRID) [PMID 26344197]; VDAC2 (BioGRID) [PMID 26344197]; YWHAG (BioGRID) [PMID 31536960]; ZDHHC5 (IntAct) [PMID 31402609]; ZRANB1 (BioGRID) [PMID 35944360].